# trans-Golgi network (GO:0005802) (part 1 of 2)

Organism: Homo sapiens
Source: miEAA, GO Annotations indirect mature

microRNAs (1718):
hsa-let-7a-2-3p, hsa-let-7a-5p, hsa-let-7b-5p, hsa-let-7c-5p, hsa-let-7d-5p, hsa-let-7e-5p, hsa-let-7f-5p, hsa-let-7g-3p, hsa-let-7g-5p, hsa-let-7i-5p, hsa-miR-1-3p, hsa-miR-100-3p, hsa-miR-101-3p, hsa-miR-101-5p, hsa-miR-103a-3p, hsa-miR-105-5p, hsa-miR-106a-3p, hsa-miR-106a-5p, hsa-miR-106b-5p, hsa-miR-107, hsa-miR-10a-3p, hsa-miR-10a-5p, hsa-miR-10b-3p, hsa-miR-10b-5p, hsa-miR-1178-5p,
hsa-miR-1179, hsa-miR-1180-3p, hsa-miR-1184, hsa-miR-1185-5p, hsa-miR-1197, hsa-miR-1199-5p, hsa-miR-1200, hsa-miR-1202, hsa-miR-1203, hsa-miR-1205, hsa-miR-1207-3p, hsa-miR-1207-5p, hsa-miR-122-3p, hsa-miR-122-5p, hsa-miR-1224-3p, hsa-miR-1225-3p, hsa-miR-1226-3p, hsa-miR-1226-5p, hsa-miR-1227-3p, hsa-miR-1228-3p, hsa-miR-1229-3p, hsa-miR-122b-3p, hsa-miR-122b-5p, hsa-miR-1233-3p, hsa-miR-1233-5p,
hsa-miR-1234-3p, hsa-miR-1236-3p, hsa-miR-1236-5p, hsa-miR-1237-3p, hsa-miR-1237-5p, hsa-miR-1238-3p, hsa-miR-124-3p, hsa-miR-1244, hsa-miR-1245a, hsa-miR-1247-3p, hsa-miR-1248, hsa-miR-1249-5p, hsa-miR-1250-3p, hsa-miR-1251-3p, hsa-miR-1251-5p, hsa-miR-1252-3p, hsa-miR-1252-5p, hsa-miR-1253, hsa-miR-1255b-2-3p, hsa-miR-1257, hsa-miR-1258, hsa-miR-125a-3p, hsa-miR-125a-5p, hsa-miR-125b-2-3p, hsa-miR-125b-5p,
hsa-miR-126-5p, hsa-miR-1260a, hsa-miR-1260b, hsa-miR-1262, hsa-miR-1265, hsa-miR-1266-5p, hsa-miR-1267, hsa-miR-1269a, hsa-miR-1269b, hsa-miR-127-3p, hsa-miR-127-5p, hsa-miR-1270, hsa-miR-1271-3p, hsa-miR-1271-5p, hsa-miR-1272, hsa-miR-1273c, hsa-miR-1273h-3p, hsa-miR-1273h-5p, hsa-miR-1275, hsa-miR-1276, hsa-miR-1277-5p, hsa-miR-1279, hsa-miR-128-3p, hsa-miR-1281, hsa-miR-1283,
hsa-miR-1285-3p, hsa-miR-1285-5p, hsa-miR-1286, hsa-miR-1287-5p, hsa-miR-1288-3p, hsa-miR-1288-5p, hsa-miR-129-1-3p, hsa-miR-129-2-3p, hsa-miR-129-5p, hsa-miR-1290, hsa-miR-1292-3p, hsa-miR-1292-5p, hsa-miR-1293, hsa-miR-1294, hsa-miR-1295a, hsa-miR-1295b-3p, hsa-miR-1295b-5p, hsa-miR-1296-3p, hsa-miR-1296-5p, hsa-miR-1297, hsa-miR-1298-3p, hsa-miR-1299, hsa-miR-1301-3p, hsa-miR-1301-5p, hsa-miR-1302,
hsa-miR-1303, hsa-miR-1304-3p, hsa-miR-1305, hsa-miR-1306-5p, hsa-miR-1307-3p, hsa-miR-130a-3p, hsa-miR-130a-5p, hsa-miR-130b-3p, hsa-miR-130b-5p, hsa-miR-132-3p, hsa-miR-1321, hsa-miR-1322, hsa-miR-1323, hsa-miR-1324, hsa-miR-133a-3p, hsa-miR-133a-5p, hsa-miR-134-3p, hsa-miR-134-5p, hsa-miR-1343-3p, hsa-miR-1343-5p, hsa-miR-136-5p, hsa-miR-137-3p, hsa-miR-138-2-3p, hsa-miR-138-5p, hsa-miR-139-5p,
hsa-miR-140-3p, hsa-miR-140-5p, hsa-miR-141-3p, hsa-miR-141-5p, hsa-miR-142-3p, hsa-miR-142-5p, hsa-miR-143-3p, hsa-miR-143-5p, hsa-miR-144-3p, hsa-miR-144-5p, hsa-miR-145-5p, hsa-miR-1468-3p, hsa-miR-146a-5p, hsa-miR-146b-3p, hsa-miR-146b-5p, hsa-miR-1470, hsa-miR-147a, hsa-miR-148a-3p, hsa-miR-148b-3p, hsa-miR-149-3p, hsa-miR-149-5p, hsa-miR-150-5p, hsa-miR-151a-3p, hsa-miR-151a-5p, hsa-miR-151b,
hsa-miR-152-3p, hsa-miR-153-5p, hsa-miR-155-3p, hsa-miR-155-5p, hsa-miR-15a-3p, hsa-miR-15a-5p, hsa-miR-15b-3p, hsa-miR-15b-5p, hsa-miR-16-1-3p, hsa-miR-16-2-3p, hsa-miR-16-5p, hsa-miR-17-3p, hsa-miR-17-5p, hsa-miR-181a-2-3p, hsa-miR-181a-5p, hsa-miR-181b-2-3p, hsa-miR-181b-3p, hsa-miR-181b-5p, hsa-miR-181c-3p, hsa-miR-181c-5p, hsa-miR-181d-3p, hsa-miR-181d-5p, hsa-miR-182-5p, hsa-miR-1827, hsa-miR-183-3p,
hsa-miR-184, hsa-miR-185-5p, hsa-miR-186-3p, hsa-miR-186-5p, hsa-miR-187-5p, hsa-miR-188-3p, hsa-miR-188-5p, hsa-miR-18a-3p, hsa-miR-18a-5p, hsa-miR-1908-5p, hsa-miR-1909-3p, hsa-miR-190a-3p, hsa-miR-190a-5p, hsa-miR-190b-5p, hsa-miR-191-5p, hsa-miR-1910-3p, hsa-miR-1910-5p, hsa-miR-1911-3p, hsa-miR-1912-3p, hsa-miR-1913, hsa-miR-1914-3p, hsa-miR-1915-3p, hsa-miR-192-3p, hsa-miR-192-5p, hsa-miR-193a-3p,
hsa-miR-193b-3p, hsa-miR-193b-5p, hsa-miR-194-3p, hsa-miR-194-5p, hsa-miR-195-3p, hsa-miR-195-5p, hsa-miR-196a-3p, hsa-miR-196a-5p, hsa-miR-196b-5p, hsa-miR-197-3p, hsa-miR-1972, hsa-miR-1976, hsa-miR-198, hsa-miR-199a-3p, hsa-miR-199a-5p, hsa-miR-199b-3p, hsa-miR-19a-3p, hsa-miR-19a-5p, hsa-miR-19b-1-5p, hsa-miR-19b-2-5p, hsa-miR-19b-3p, hsa-miR-200a-3p, hsa-miR-200b-3p, hsa-miR-200c-3p, hsa-miR-200c-5p,
hsa-miR-202-3p, hsa-miR-203a-3p, hsa-miR-203b-3p, hsa-miR-203b-5p, hsa-miR-204-3p, hsa-miR-204-5p, hsa-miR-205-3p, hsa-miR-2052, hsa-miR-2053, hsa-miR-2054, hsa-miR-206, hsa-miR-208a-5p, hsa-miR-208b-5p, hsa-miR-20a-5p, hsa-miR-20b-3p, hsa-miR-20b-5p, hsa-miR-21-3p, hsa-miR-21-5p, hsa-miR-210-3p, hsa-miR-210-5p, hsa-miR-211-3p, hsa-miR-211-5p, hsa-miR-2110, hsa-miR-2114-3p, hsa-miR-2114-5p,
hsa-miR-2115-3p, hsa-miR-2115-5p, hsa-miR-2116-3p, hsa-miR-2117, hsa-miR-212-3p, hsa-miR-212-5p, hsa-miR-214-3p, hsa-miR-214-5p, hsa-miR-215-3p, hsa-miR-215-5p, hsa-miR-216a-3p, hsa-miR-216b-3p, hsa-miR-218-1-3p, hsa-miR-218-5p, hsa-miR-219a-5p, hsa-miR-219b-3p, hsa-miR-22-3p, hsa-miR-221-3p, hsa-miR-221-5p, hsa-miR-222-3p, hsa-miR-222-5p, hsa-miR-223-3p, hsa-miR-223-5p, hsa-miR-224-3p, hsa-miR-224-5p,
hsa-miR-2276-3p, hsa-miR-2276-5p, hsa-miR-2277-3p, hsa-miR-2278, hsa-miR-2355-5p, hsa-miR-2392, hsa-miR-23a-3p, hsa-miR-23a-5p, hsa-miR-23b-3p, hsa-miR-23b-5p, hsa-miR-23c, hsa-miR-24-3p, hsa-miR-2467-3p, hsa-miR-2467-5p, hsa-miR-25-3p, hsa-miR-25-5p, hsa-miR-2681-3p, hsa-miR-2681-5p, hsa-miR-2682-3p, hsa-miR-2682-5p, hsa-miR-26a-1-3p, hsa-miR-26a-2-3p, hsa-miR-26a-5p, hsa-miR-26b-5p, hsa-miR-27a-3p,
hsa-miR-27b-3p, hsa-miR-27b-5p, hsa-miR-28-5p, hsa-miR-2861, hsa-miR-297, hsa-miR-298, hsa-miR-299-3p, hsa-miR-299-5p, hsa-miR-29a-3p, hsa-miR-29a-5p, hsa-miR-29b-1-5p, hsa-miR-29b-2-5p, hsa-miR-29b-3p, hsa-miR-29c-3p, hsa-miR-300, hsa-miR-301a-3p, hsa-miR-301b-3p, hsa-miR-302a-3p, hsa-miR-302b-3p, hsa-miR-302b-5p, hsa-miR-302c-3p, hsa-miR-302c-5p, hsa-miR-302d-3p, hsa-miR-302d-5p, hsa-miR-302e,
hsa-miR-302f, hsa-miR-3064-3p, hsa-miR-3064-5p, hsa-miR-3065-3p, hsa-miR-3065-5p, hsa-miR-30a-3p, hsa-miR-30a-5p, hsa-miR-30b-3p, hsa-miR-30b-5p, hsa-miR-30c-1-3p, hsa-miR-30c-2-3p, hsa-miR-30c-5p, hsa-miR-30d-3p, hsa-miR-30d-5p, hsa-miR-30e-3p, hsa-miR-30e-5p, hsa-miR-3116, hsa-miR-3117-3p, hsa-miR-3117-5p, hsa-miR-3118, hsa-miR-3120-3p, hsa-miR-3120-5p, hsa-miR-3121-3p, hsa-miR-3121-5p, hsa-miR-3122,
hsa-miR-3124-3p, hsa-miR-3125, hsa-miR-3126-3p, hsa-miR-3126-5p, hsa-miR-3127-3p, hsa-miR-3128, hsa-miR-3129-3p, hsa-miR-3129-5p, hsa-miR-3130-3p, hsa-miR-3130-5p, hsa-miR-3133, hsa-miR-3134, hsa-miR-3135a, hsa-miR-3135b, hsa-miR-3136-5p, hsa-miR-3138, hsa-miR-3139, hsa-miR-3140-3p, hsa-miR-3143, hsa-miR-3144-5p, hsa-miR-3145-3p, hsa-miR-3145-5p, hsa-miR-3146, hsa-miR-3148, hsa-miR-3149,
hsa-miR-3150a-3p, hsa-miR-3150a-5p, hsa-miR-3150b-3p, hsa-miR-3150b-5p, hsa-miR-3151-3p, hsa-miR-3151-5p, hsa-miR-3152-3p, hsa-miR-3152-5p, hsa-miR-3153, hsa-miR-3154, hsa-miR-3155a, hsa-miR-3155b, hsa-miR-3156-3p, hsa-miR-3157-3p, hsa-miR-3157-5p, hsa-miR-3158-5p, hsa-miR-3159, hsa-miR-3160-3p, hsa-miR-3162-3p, hsa-miR-3163, hsa-miR-3164, hsa-miR-3165, hsa-miR-3166, hsa-miR-3169, hsa-miR-3170,
hsa-miR-3173-5p, hsa-miR-3175, hsa-miR-3176, hsa-miR-3177-5p, hsa-miR-3178, hsa-miR-3179, hsa-miR-3180, hsa-miR-3180-3p, hsa-miR-3180-5p, hsa-miR-3182, hsa-miR-3183, hsa-miR-3184-5p, hsa-miR-3186-5p, hsa-miR-3187-3p, hsa-miR-3187-5p, hsa-miR-3188, hsa-miR-3190-3p, hsa-miR-3190-5p, hsa-miR-3191-5p, hsa-miR-3192-3p, hsa-miR-3192-5p, hsa-miR-3194-3p, hsa-miR-3196, hsa-miR-3197, hsa-miR-3199,
hsa-miR-32-5p, hsa-miR-3202, hsa-miR-320a-3p, hsa-miR-320b, hsa-miR-320c, hsa-miR-320d, hsa-miR-324-3p, hsa-miR-324-5p, hsa-miR-325, hsa-miR-326, hsa-miR-328-3p, hsa-miR-328-5p, hsa-miR-329-3p, hsa-miR-329-5p, hsa-miR-330-3p, hsa-miR-330-5p, hsa-miR-331-3p, hsa-miR-331-5p, hsa-miR-335-3p, hsa-miR-335-5p, hsa-miR-338-3p, hsa-miR-339-5p, hsa-miR-33a-3p, hsa-miR-33a-5p, hsa-miR-33b-3p,
hsa-miR-33b-5p, hsa-miR-340-3p, hsa-miR-340-5p, hsa-miR-342-3p, hsa-miR-342-5p, hsa-miR-345-3p, hsa-miR-345-5p, hsa-miR-34a-5p, hsa-miR-34b-3p, hsa-miR-34b-5p, hsa-miR-34c-5p, hsa-miR-3529-3p, hsa-miR-3605-5p, hsa-miR-3606-3p, hsa-miR-3606-5p, hsa-miR-3609, hsa-miR-361-3p, hsa-miR-361-5p, hsa-miR-3612, hsa-miR-3613-3p, hsa-miR-3614-3p, hsa-miR-3614-5p, hsa-miR-3615, hsa-miR-3616-3p, hsa-miR-3616-5p,
hsa-miR-3618, hsa-miR-3619-5p, hsa-miR-362-3p, hsa-miR-3620-3p, hsa-miR-3621, hsa-miR-3622a-5p, hsa-miR-3622b-5p, hsa-miR-363-3p, hsa-miR-363-5p, hsa-miR-3646, hsa-miR-3648, hsa-miR-3649, hsa-miR-3650, hsa-miR-3651, hsa-miR-3652, hsa-miR-3657, hsa-miR-3658, hsa-miR-365a-3p, hsa-miR-365a-5p, hsa-miR-365b-3p, hsa-miR-365b-5p, hsa-miR-3660, hsa-miR-3661, hsa-miR-3662, hsa-miR-3663-5p,
hsa-miR-3664-3p, hsa-miR-3664-5p, hsa-miR-3665, hsa-miR-3666, hsa-miR-3667-3p, hsa-miR-3668, hsa-miR-367-3p, hsa-miR-3672, hsa-miR-3674, hsa-miR-3675-3p, hsa-miR-3678-3p, hsa-miR-3679-3p, hsa-miR-3679-5p, hsa-miR-3680-3p, hsa-miR-3681-3p, hsa-miR-3681-5p, hsa-miR-3682-3p, hsa-miR-3683, hsa-miR-3685, hsa-miR-3686, hsa-miR-3688-3p, hsa-miR-3689a-3p, hsa-miR-3689b-3p, hsa-miR-3689c, hsa-miR-3689d,
hsa-miR-369-3p, hsa-miR-3690, hsa-miR-3691-3p, hsa-miR-3691-5p, hsa-miR-3692-3p, hsa-miR-370-3p, hsa-miR-370-5p, hsa-miR-3714, hsa-miR-371a-5p, hsa-miR-371b-5p, hsa-miR-372-3p, hsa-miR-372-5p, hsa-miR-373-3p, hsa-miR-373-5p, hsa-miR-374a-3p, hsa-miR-374a-5p, hsa-miR-374b-3p, hsa-miR-374b-5p, hsa-miR-374c-5p, hsa-miR-375-3p, hsa-miR-376a-2-5p, hsa-miR-376a-3p, hsa-miR-376b-5p, hsa-miR-376c-5p, hsa-miR-377-3p,
hsa-miR-377-5p, hsa-miR-378a-3p, hsa-miR-378a-5p, hsa-miR-378j, hsa-miR-380-3p, hsa-miR-381-3p, hsa-miR-382-3p, hsa-miR-382-5p, hsa-miR-383-3p, hsa-miR-383-5p, hsa-miR-384, hsa-miR-3907, hsa-miR-3908, hsa-miR-3910, hsa-miR-3912-5p, hsa-miR-3913-3p, hsa-miR-3913-5p, hsa-miR-3914, hsa-miR-3916, hsa-miR-3919, hsa-miR-3920, hsa-miR-3921, hsa-miR-3922-3p, hsa-miR-3923, hsa-miR-3924,
hsa-miR-3925-3p, hsa-miR-3926, hsa-miR-3927-3p, hsa-miR-3928-3p, hsa-miR-3929, hsa-miR-3934-5p, hsa-miR-3935, hsa-miR-3936, hsa-miR-3937, hsa-miR-3938, hsa-miR-3939, hsa-miR-3940-3p, hsa-miR-3940-5p, hsa-miR-3944-5p, hsa-miR-3972, hsa-miR-3973, hsa-miR-3974, hsa-miR-3975, hsa-miR-3977, hsa-miR-409-5p, hsa-miR-410-3p, hsa-miR-411-5p, hsa-miR-412-3p, hsa-miR-412-5p, hsa-miR-421,
hsa-miR-423-3p, hsa-miR-423-5p, hsa-miR-424-3p, hsa-miR-424-5p, hsa-miR-425-3p, hsa-miR-425-5p, hsa-miR-4251, hsa-miR-4252, hsa-miR-4253, hsa-miR-4255, hsa-miR-4256, hsa-miR-4257, hsa-miR-4258, hsa-miR-4259, hsa-miR-4260, hsa-miR-4261, hsa-miR-4262, hsa-miR-4263, hsa-miR-4264, hsa-miR-4267, hsa-miR-4269, hsa-miR-4270, hsa-miR-4271, hsa-miR-4272, hsa-miR-4273,
hsa-miR-4274, hsa-miR-4275, hsa-miR-4276, hsa-miR-4279, hsa-miR-4280, hsa-miR-4282, hsa-miR-4284, hsa-miR-4286, hsa-miR-4289, hsa-miR-429, hsa-miR-4290, hsa-miR-4291, hsa-miR-4292, hsa-miR-4293, hsa-miR-4294, hsa-miR-4295, hsa-miR-4297, hsa-miR-4298, hsa-miR-4302, hsa-miR-4306, hsa-miR-4307, hsa-miR-4308, hsa-miR-431-5p, hsa-miR-4311, hsa-miR-4314,
hsa-miR-4316, hsa-miR-4318, hsa-miR-4319, hsa-miR-432-3p, hsa-miR-4323, hsa-miR-4325, hsa-miR-4327, hsa-miR-4328, hsa-miR-433-3p, hsa-miR-433-5p, hsa-miR-4330, hsa-miR-4420, hsa-miR-4421, hsa-miR-4422, hsa-miR-4423-5p, hsa-miR-4425, hsa-miR-4426, hsa-miR-4429, hsa-miR-4430, hsa-miR-4432, hsa-miR-4433a-3p, hsa-miR-4433a-5p, hsa-miR-4433b-3p, hsa-miR-4433b-5p, hsa-miR-4434,
hsa-miR-4435, hsa-miR-4436a, hsa-miR-4436b-5p, hsa-miR-4438, hsa-miR-4439, hsa-miR-4441, hsa-miR-4443, hsa-miR-4445-3p, hsa-miR-4445-5p, hsa-miR-4446-3p, hsa-miR-4446-5p, hsa-miR-4447, hsa-miR-4448, hsa-miR-4454, hsa-miR-4455, hsa-miR-4456, hsa-miR-4457, hsa-miR-4458, hsa-miR-4460, hsa-miR-4462, hsa-miR-4463, hsa-miR-4464, hsa-miR-4465, hsa-miR-4466, hsa-miR-4468,
hsa-miR-4469, hsa-miR-4470, hsa-miR-4471, hsa-miR-4472, hsa-miR-4474-3p, hsa-miR-4478, hsa-miR-4480, hsa-miR-4481, hsa-miR-4482-3p, hsa-miR-4482-5p, hsa-miR-4483, hsa-miR-4484, hsa-miR-4485-5p, hsa-miR-4486, hsa-miR-4487, hsa-miR-4488, hsa-miR-4490, hsa-miR-4491, hsa-miR-4492, hsa-miR-4494, hsa-miR-4496, hsa-miR-4498, hsa-miR-4499, hsa-miR-449b-3p, hsa-miR-449c-5p,
hsa-miR-4500, hsa-miR-4501, hsa-miR-4502, hsa-miR-4505, hsa-miR-4507, hsa-miR-450a-1-3p, hsa-miR-450a-2-3p, hsa-miR-450b-3p, hsa-miR-450b-5p, hsa-miR-4510, hsa-miR-4511, hsa-miR-4512, hsa-miR-4513, hsa-miR-4514, hsa-miR-4516, hsa-miR-4517, hsa-miR-4518, hsa-miR-4519, hsa-miR-451b, hsa-miR-452-5p, hsa-miR-4520-2-3p, hsa-miR-4520-3p, hsa-miR-4524a-3p, hsa-miR-4524a-5p, hsa-miR-4524b-3p,
hsa-miR-4524b-5p, hsa-miR-4525, hsa-miR-4526, hsa-miR-4529-3p, hsa-miR-4529-5p, hsa-miR-4530, hsa-miR-4531, hsa-miR-4533, hsa-miR-4534, hsa-miR-4536-5p, hsa-miR-4537, hsa-miR-454-3p, hsa-miR-4540, hsa-miR-455-3p, hsa-miR-455-5p, hsa-miR-4633-3p, hsa-miR-4635, hsa-miR-4636, hsa-miR-4638-3p, hsa-miR-4638-5p, hsa-miR-4639-3p, hsa-miR-4639-5p, hsa-miR-4640-3p, hsa-miR-4640-5p, hsa-miR-4643,
hsa-miR-4644, hsa-miR-4645-3p, hsa-miR-4645-5p, hsa-miR-4646-3p, hsa-miR-4646-5p, hsa-miR-4647, hsa-miR-4648, hsa-miR-4649-3p, hsa-miR-4649-5p, hsa-miR-4650-5p, hsa-miR-4651, hsa-miR-4653-5p, hsa-miR-4654, hsa-miR-4655-5p, hsa-miR-4657, hsa-miR-4659a-3p, hsa-miR-4659b-3p, hsa-miR-466, hsa-miR-4661-3p, hsa-miR-4662a-3p, hsa-miR-4662a-5p, hsa-miR-4662b, hsa-miR-4663, hsa-miR-4664-5p, hsa-miR-4665-5p,
hsa-miR-4666a-5p, hsa-miR-4666b, hsa-miR-4667-3p, hsa-miR-4668-5p, hsa-miR-4669, hsa-miR-4671-3p, hsa-miR-4672, hsa-miR-4673, hsa-miR-4676-3p, hsa-miR-4677-5p, hsa-miR-4678, hsa-miR-4680-5p, hsa-miR-4681, hsa-miR-4682, hsa-miR-4683, hsa-miR-4684-5p, hsa-miR-4685-5p, hsa-miR-4687-5p, hsa-miR-4689, hsa-miR-4691-3p, hsa-miR-4691-5p, hsa-miR-4692, hsa-miR-4693-5p, hsa-miR-4694-3p, hsa-miR-4694-5p,
hsa-miR-4695-3p, hsa-miR-4695-5p, hsa-miR-4696, hsa-miR-4697-3p, hsa-miR-4697-5p, hsa-miR-4698, hsa-miR-4699-3p, hsa-miR-4699-5p, hsa-miR-4700-3p, hsa-miR-4701-3p, hsa-miR-4701-5p, hsa-miR-4703-3p, hsa-miR-4704-3p, hsa-miR-4704-5p, hsa-miR-4705, hsa-miR-4706, hsa-miR-4707-3p, hsa-miR-4709-3p, hsa-miR-4710, hsa-miR-4711-3p, hsa-miR-4711-5p, hsa-miR-4713-3p, hsa-miR-4713-5p, hsa-miR-4715-5p, hsa-miR-4716-3p
